Organism: Macaca mulatta
Source: Gene Ontology annotations
Aspect: biological process
Evidence codes: IEA electronic annotation

Genes annotated directly (1):
- SFMBT1 (Scm like with four mbt domains 1): involved in, IEA

Further genes annotated to more specific terms (4):
TGFB1, FGF8, SIRT2, FGF3

GO term: negative regulation of muscle organ development
Any process that stops, prevents, or reduces the frequency, rate or extent of muscle development.
Identifier: GO:0048635
Synonyms: down regulation of muscle development; down-regulation of muscle development; downregulation of muscle development
Parent terms: is a regulation of muscle organ development; is a negative regulation of developmental process; is a negative regulation of multicellular organismal process
Regulates: negatively regulates muscle organ development
Child terms with annotated genes: negative regulation of striated muscle tissue development (4)
